Organism: Drosophila melanogaster
Source: Gene Ontology annotations
Aspect: biological process
Evidence codes: IBA biological aspect of ancestor; IDA direct assay

Genes annotated directly (3):
- CG7627 (uncharacterized protein): involved in, IDA PMID:35655259
- HisT (Histamine transporter): involved in, IBA
- Mrp5 (Multidrug resistance protein 5): involved in, IDA PMID:35655259

GO term: heme export
The directed movement of heme out of a cell or organelle.
Identifier: GO:0097037
Parent terms: is a heme transport
